# P-body

Organism: Aspergillus nidulans FGSC A4
Source: Gene Ontology annotations
Aspect: cellular component
Evidence codes: IBA biological aspect of ancestor; IDA direct assay; IEA electronic annotation

A focus in the cytoplasm where mRNAs may become inactivated by decapping or some other mechanism. Protein and RNA localized to these foci are involved in mRNA degradation, nonsense-mediated mRNA decay (NMD), translational repression, and RNA-mediated gene silencing.

Genes annotated directly (5):
- ANIA_01521 (DNA-directed RNA polymerase II subunit RPB7): located in, IEA
- ssdA (mRNA-binding translational repressor SSD1): located in, IEA
- ANIA_02751 (protein pat1): is active in, IBA; IEA | located in, IDA PMID:20233300; IEA
- ANIA_00767 (putative small nuclear ribonucleoprotein (LSM7)): located in, IEA
- ccr4: is active in, IEA | located in, IEA

Genes annotated directly: is active in, IBA (12):
- ANIA_01055 (putative G2/M phase checkpoint control protein Sum2)
- ANIA_03669 (CCR4-NOT core subunit CAF40)
- ANIA_04965 (CCR4-NOT core subunit CDC39)
- ANIA_04967 (putative acid phosphatase)
- ANIA_05898 (CCR4-NOT core subunit CDC36)
- ANIA_07474 (putative RNA binding protein Jsn1)
- ANIA_07492 (putative mRNA decapping hydrolase)
- ANIA_07628 (CCR4-NOT core DEDD family RNase subunit POP2)
- ANIA_07746 (protein dcp1)
- ANIA_10010 (decapping enzyme complex catalytic subunit DCP2)
- LSM3
- pan2

Genes annotated directly: is active in, IBA | located in, IEA (7):
- LSM4
- vts1
- ANIA_04585 (uncharacterized protein)
- ANIA_06893 (mRNA decapping enhancer EDC3)
- ANIA_10719 (U4/U6-U5 snRNP complex subunit LSM6)
- ANIA_05154 (uncharacterized protein)
- dhh1 (DExD/H-box ATP-dependent RNA helicase DHH1)

Identifier: GO:0000932
Synonyms: cytoplasmic mRNA processing body; P body
Parent terms: is a cytoplasmic ribonucleoprotein granule
